PD179213
Homo sapiens, Probes & Drugs

Targets (4):
- DRD2 (dopamine receptor D2): biochemical pActivity 7.16
- HTR1A (5-hydroxytryptamine receptor 1A): biochemical pActivity 7.32
- HTR2A (5-hydroxytryptamine receptor 2A): biochemical pActivity 7.7
- KCNH2 (potassium voltage-gated channel subfamily H member 2): cellular pActivity 5.66
